Organism: Homo sapiens
Source: Orphanet rare diseases and associated genes

Associated genes (1):
- AKT2 (AKT serine/threonine kinase 2): disease-causing germline mutation(s), PMID:16409151 PMID:21865368

Disease: AKT2-related familial partial lipodystrophy
A rare familial partial lipodystrophy characterized by adult onset of distal lipoatrophy and severe insulin resistance in the liver and peripheral tissues, hyperinsulinemia, and diabetes mellitus. Acanthosis nigricans and hypertension have been reported in association.
Identifier: ORPHA:79085
Parent terms: is a Familial partial lipodystrophy
